ATF6-alpha activates chaperone genes
Homo sapiens, Harmonizome dataset Reactome Pathways 2014

Link: http://www.reactome.org/PathwayBrowser/#/R-HSA-381183
Set type: pathway

Genes (10):
- XBP1 (X-box binding protein 1)
- DDIT3 (DNA damage inducible transcript 3)
- HSP90B1 (heat shock protein 90 beta family member 1)
- NFYC (nuclear transcription factor Y subunit gamma)
- NFYA (nuclear transcription factor Y subunit alpha)
- CALR (calreticulin)
- HSPA5 (heat shock protein family A (Hsp70) member 5)
- NFYB (nuclear transcription factor Y subunit beta)
- ATF6 (activating transcription factor 6)
- ATF4 (activating transcription factor 4)
